Organism: Homo sapiens
Source: miEAA, miRWalk GO mature

microRNAs (40):
hsa-miR-488-3p, hsa-miR-26b-5p, hsa-miR-421, hsa-miR-125a-5p, hsa-miR-125b-5p, hsa-miR-146a-5p, hsa-miR-31-5p, hsa-miR-16-5p, hsa-miR-106b-5p, hsa-miR-149-5p, hsa-miR-106a-5p, hsa-miR-615-3p, hsa-miR-155-5p, hsa-miR-513a-3p, hsa-miR-24-3p, hsa-miR-378a-5p, hsa-miR-138-5p, hsa-miR-218-5p, hsa-miR-21-5p, hsa-miR-375-3p, hsa-miR-155-3p, hsa-miR-214-3p, hsa-miR-1-3p, hsa-miR-124-3p, hsa-let-7i,
hsa-miR-29a-3p, hsa-miR-199b-5p, hsa-miR-148b-3p, hsa-miR-9-5p, hsa-mir-31, hsa-let-7i-5p, hsa-miR-335-5p, hsa-miR-22-3p, hsa-miR-34a-5p, hsa-miR-1260b, hsa-miR-133a-3p, hsa-miR-186-5p, hsa-miR-92a-3p, hsa-miR-93-3p, hsa-miR-330-5p

microRNA set: GO0032720 negative regulation of tumor necrosis factor production
